Organism: Homo sapiens
Source: Harmonizome dataset Pathway Commons Protein-Protein Interactions
Set type: interacting protein
Association: protein-protein associations from low-throughput or high-throughput protein-protein interaction data
Measurement: association by data aggregation

Genes (735):
AASS, AATF, ABCB7, ABCD3, ABCE1, ABCF1, ABHD12, ABRAXAS1, ABRAXAS2, ACLY, ACOT8, ACSL5, ACTA1, ACTB, ACTG1, ACTL6A, ACTR1B, ADD1, AFG3L2, AIFM1, AKAP8, AKAP8L, ALDH18A1, ALDH1B1, ALDH3A2,
ALDH8A1, ALG1, ALYREF, AP1G2, AP2A1, AP2B1, AP2M1, AP3B1, APOBEC3C, ARCN1, ARF1, ARF3, ARF4, ARHGEF2, ARL1, ARL8A, ASPH, ASS1, ATG2A, ATP1A1, ATP1B3, ATP2A2, ATP5F1A, ATP5F1C, ATP5F1D,
ATP5MF, ATP5MG, ATP5MK, ATP5PB, ATP5PD, ATP5PF, ATP5PO, ATXN10, ATXN2L, AUP1, AURKB, BABAM1, BABAM2, BAG2, BAG5, BAX, BCAP31, BCR, BRCC3, BRF2, BRIP1, BSG, BZW1, C1QBP, C3,
C9orf72, CALM1, CALML5, CAMK2G, CANX, CCDC124, CCDC47, CCDC85C, CCN1, CCNK, CCT2, CCT3, CCT4, CCT5, CCT6A, CCT7, CCT8, CDIPT, CDK1, CDK17, CDK2, CDK4, CDKAL1, CEPT1, CHCHD3,
CHCHD6, CHD4, CHP1, CHTF18, CIAO1, CIAO2B, CIAO3, CKAP5, CLPB, CLPP, CLPX, CLTA, CNP, COPE, COPG1, COPG2, COQ8A, COX17, COX4I1, COX5A, COX6C, COXFA4, CPT2, CSE1L, CTU1,
CTU2, CUL1, CUL3, CYB5B, CYB5R3, CYFIP1, CYFIP2, DAD1, DCP2, DDB1, DDX1, DDX20, DDX3X, DDX5, DDX52, DHCR7, DHRS7, DHRS7B, DHX15, DHX16, DIAPH1, DICER1, DIMT1, DIS3, DNA2,
DNAJA1, DNAJA2, DNAJA3, DNAJA4, DNAJB11, DNAJB6, DNAJC11, DNAJC7, DPH1, DPH2, DPM1, DPM3, DST, DUSP9, DYNC1H1, ECPAS, EDEM1, EEF1B2, EEF1G, EEF2, EFTUD2, EGFR, EIF2S1, EIF2S2, EIF3E,
EIF3I, EIF3K, EIF3L, EIF3M, EIF4A1, EIF4ENIF1, EIF5B, ELOB, ELOC, ELP1, ELP2, ELP3, ELP4, ELP5, EMD, EP400, EPHX1, EPRS1, ERCC2, ERCC3, ERLIN2, ESR1, ESR2, ESYT2, ETFA,
EYA2, FAM162A, FAM186B, FANCD2, FANCI, FARSA, FBL, FBXL5, FBXW7, FBXW8, FKBP8, FMNL1, FMNL2, FMNL3, FRYL, GANAB, GCDH, GCN1, GEMIN2, GEMIN6, GEMIN8, GID8, GIGYF1, GIPC1, GLRX3,
GNB3, GNL2, GPANK1, GRK5, GRK6, GTF2E2, GTF2F1, GTF2H1, GTF2I, GTF3C1, GTF3C2, GTF3C3, GTF3C4, GTF3C5, H2AC19, H2BC13, H2BC3, HACD3, HACL2, HADHA, HADHB, HASPIN, HDAC1, HDAC2, HDAC6,
HELLS, HIGD1A, HK1, HLA-A, HLA-B, HLA-C, HM13, HNRNPA0, HNRNPD, HNRNPDL, HNRNPF, HNRNPH3, HNRNPK, HNRNPM, HNRNPR, HSD17B12, HSP90AA1, HSP90AB1, HSPA6, HSPB1, HSPBP1, HSPD1, HSPH1, HUWE1, IARS1,
IDH3A, IDH3B, IDH3G, IGF2BP1, IGF2BP2, IGHA1, IGKC, ILK, IMMT, IMPDH2, IPO13, IPO4, IPO5, IPO7, IPO9, IQGAP2, IQGAP3, IRAK1, IRS4, KCTD3, KHSRP, KIF2A, KIF4A, KPNA2, KPNA3,
KPNA4, KPNB1, KRTCAP2, LAMP1, LARP4B, LAS1L, LBR, LDHA, LDHAL6A, LDHB, LETM1, LMAN1, LMAN2, LMNA, LONP1, LRPPRC, LRRC47, LRRK2, LTN1, LTO1, LYPLAL1, M6PR, MAD2L1, MAGED2, MAIP1,
MAK16, MAPKAP1, MARS1, MAX, MBD3, MCC, MCM3, MCM7, MLF2, MLH1, MLLT11, MOGS, MON2, MRPL40, MRPS22, MRPS34, MSH2, MSH3, MSH5, MSH6, MSL1, MSL2, MTA2, MTHFD2, MTUS1,
MUTYH, MYBBP1A, MYC, MYL1, MYL6, MYO1B, MYO1C, MYO1D, MYO5C, MYO9A, MYO9B, NAP1L1, NARF, NAT1, NCLN, NCOA3, NDUFA13, NDUFA5, NDUFA8, NDUFAF3, NDUFAF4, NDUFB4, NDUFS1, NDUFS2, NDUFS3,
NDUFS7, NEDD8, NEK9, NIPSNAP1, NOMO2, NOMO3, NONO, NOP14, NOP56, NOTCH1, NRF1, NTHL1, NTPCR, NUBP1, NUBP2, NUCLEOLIN, NUP107, NUP133, NUP153, NUP160, NUP205, NUP35, OAT, OSBPL8, P4HA1,
PABPC1, PARP1, PCBP1, PCBP2, PCNA, PCYOX1, PDE3A, PELO, PFKP, PGM3, PGRMC1, PGRMC2, PHB1, PHB2, PHGDH, PHKA2, PHLDA3, PIGS, PKM, PLK1, PLOD3, PMS1, PMS2, PNKD, POLA1,
POLA2, POLD1, POLD2, POLDIP2, POLE, POLR2A, POLR2B, POLR2H, PPAT, PPP1CA, PPP1R10, PPP2CB, PPP2R1A, PPP2R1B, PPP2R5C, PPP6C, PPT1, PRIM1, PRIM2, PRKDC, PRPF3, PRPF6, PRPSAP1, PSMA1, PSMA2,
PSMA3, PSMA4, PSMA5, PSMA7, PSMB1, PSMB3, PSMB4, PSMB5, PSMC1, PSMC2, PSMC3, PSMC4, PSMC6, PSMD2, PSMD3, PSMD4, PSMD5, PSMD6, PSME4, PTCD3, PTGES2, PTGS2, PTP4A3, PTPN14, PTRH2,
PWP2, PYCR1, PYGB, QSOX2, RAB10, RAB11A, RAB14, RAB1B, RAB21, RAB5C, RAB6A, RAB7A, RACK1, RAD23A, RAF1, RANBP1, RANBP2, RANBP9, RANGAP1, RARA, RBBP4, RBBP6, RBM39, RBMXL3, RCN2,
RFC2, RFC3, RFC5, RFT1, RNF2, RNGTT, RNH1, RO60, RPL10A, RPL11, RPL12, RPL13, RPL14, RPL15, RPL17, RPL18, RPL19, RPL21, RPL22, RPL23, RPL23A, RPL24, RPL26, RPL27, RPL29,
RPL3, RPL35, RPL36, RPL4, RPL5, RPL6, RPL7, RPL8, RPLP0, RPLP1, RPLP2, RPN1, RPN2, RPP30, RPS11, RPS14, RPS15A, RPS16, RPS19, RPS2, RPS20, RPS23, RPS27, RPS28, RPS3,
RPS3A, RPS4X, RPS4Y1, RPS5, RPS6, RPS7, RPS8, RPSA, RTEL1, RUVBL1, RUVBL2, SACM1L, SAMHD1, SARS1, SCAF4, SCAMP3, SCO2, SDF4, SDHA, SEC22B, SEC61A1, SEC61B, SENP3, SERBP1, SF3B2,
SF3B3, SFXN1, SHKBP1, SHMT2, SHOC2, SKP1, SLC16A1, SLC1A5, SLC25A1, SLC25A10, SLC25A11, SLC25A12, SLC25A13, SLC25A18, SLC25A22, SLC25A3, SLC25A4, SLC25A5, SLC25A6, SLC37A4, SLC3A2, SLFN11, SLFN5, SLIT2, SMAP1,
SMARCA5, SMARCC1, SMARCD1, SMC2, SMC3, SMC4, SMCR8, SNRNP200, SNRPB2, SNRPF, SOX2, SPC25, SPTLC1, SQOR, SQSTM1, SRPRB, SRSF2, SSR1, SSR3, SSR4, ST13, STAT2, STAT3, STIP1, STOML2,
STUB1, SUCLG1, SUMO1, SUMO2, SURF4, SV2A, SYNGR1, SYNJ2BP, TAF1, TAGLN2, TARS2, TCP1, TECR, TFRC, THOC1, THOC6, THRB, TIMM10, TIMM23, TIMM50, TM9SF2, TMED10, TMED2, TMEM109, TMEM205,
TMEM33, TMEM43, TMPO, TMX1, TMX3, TNPO2, TNPO3, TNS2, TOMM22, TOMM70, TOP1, TOP2A, TOP3B, TOR1AIP1, TP53, TRAP1, TRIM28, TRIP13, TRMT1L, TRMT2A, TRRAP, TSC22D1, TTC1, TTC27, TTC28,
TUBA1A, TUBA4A, TUBB, TUBB2A, TUBB3, TUBB4A, TUBB4B, TUBB6, TUBG1, TUBGCP2, TUFM, TXN, TYW1, U2SURP, UBC, UBD, UBE2C, UBE3C, UBR2, UFL1, UGGT2, UIMC1, UQCRC1, UQCRC2, USP39,
USP7, USPL1, VAMP3, VAPA, VAT1, VDAC1, VDAC2, VIM, VPS4A, WASF1, WASF2, WDR36, WDR41, WDR5, WDR77, WNK1, WTAP, XPO1, XPO5, XPOT, XRCC5, XRCC6, XRN1, YBX1, YME1L1,
YWHAB, YWHAE, YWHAQ, YWHAZ, ZMPSTE24, ZNF121, ZNF281, ZNF318, ZNF536, ZNG1F

Set: MMS19
MMS19 nucleotide excision repair homolog (S. cerevisiae).  (NCBI Entrez Gene Database, 64210)
Link: http://www.ncbi.nlm.nih.gov/gene/64210
